Organism: Xenopus tropicalis
Source: Gene Ontology annotations
Aspect: molecular function
Evidence codes: IBA biological aspect of ancestor; IEA electronic annotation; ISS sequence or structural similarity

Genes annotated directly (4):
- rps9 (ribosomal protein S9): enables, IEA; IBA
- ptcd3 (pentatricopeptide repeat domain 3): enables, IEA; ISS
- mrpl16 (mitochondrial ribosomal protein L16): enables, IEA; IBA
- ppan (peter pan homolog): enables, IEA; IBA

Genes annotated directly: enables, IEA (9):
- mrpl20 (mitochondrial ribosomal protein L20)
- rpl23a (ribosomal protein L23a)
- mrps6 (mitochondrial ribosomal protein S6)
- imp4 (IMP4, U3 small nucleolar ribonucleoprotein)
- rpf1 (ribosome production factor 1 homolog)
- rpf2 (ribosome production factor 2 homolog)
- imp3 (IMP3, U3 small nucleolar ribonucleoprotein)
- rpl9 (ribosomal protein L9)
- brix1 (BRX1, biogenesis of ribosomes)

Genes annotated directly: enables, IBA (6):
- emg1 (EMG1 N1-specific pseudouridine methyltransferase)
- eral1
- mrps7 (mitochondrial ribosomal protein S7)
- nol12 (nucleolar protein 12)
- rps5 (ribosomal protein S5)
- utp25 (UTP25, small subunit processor component)

Further genes annotated to more specific terms (11):
- cavin1 (caveolae associated protein 1)
- mrpl11 (mitochondrial ribosomal protein L11)
- mrpl18 (mitochondrial ribosomal protein L18)
- mrps18a (mitochondrial ribosomal protein S18A)
- mrps18c (mitochondrial ribosomal protein S18C)
- nop53 (NOP53 ribosome biogenesis factor)
- rpl12 (ribosomal protein L12)
- rpl23 (ribosomal protein L23)
- rpl5 (ribosomal protein L5)
- rplp0 (ribosomal protein, large, P0)
- utp23 (UTP23, small subunit processome component)

GO term: rRNA binding
Binding to a ribosomal RNA.
Identifier: GO:0019843
Parent terms: is a RNA binding
Child terms with annotated genes: 5S rRNA binding (3); rRNA primary transcript binding (3); large ribosomal subunit rRNA binding (4); small ribosomal subunit rRNA binding (4)
